19249242-Table4
Homo sapiens, Harmonizome dataset GeneSigDB Published Gene Signatures

Study: PMID:19249242
Link: http://genesigdb.org/genesigdb/signaturedetail.jsp?signatureId=19249242-Table4
Set type: PubMedID
Association: gene-PubMedID associations by PubMedID of publication reporting gene signature
Measurement: association by data aggregation

Genes (20):
ABCA13, ABI2, ACOX2, C21orf58, CD47, CGA, CLCC1, CYP4B1, DYNC1I2, GNS, IFI27L2, IFITM2, IFT20, LAIR1, NASP, NME2, TCF12, TMPRSS4, TTBK2, ZFYVE19
